# larval abdominal segment 2

Organism: Drosophila melanogaster
Source: FlyBase phenotype annotations (phenotypic class, or the anatomical structure affected)

Any abdominal segment 2 of the larva.

Genes whose perturbation gives this phenotype (9):
- E(z) (Enhancer of zeste): E(z)<32> (maternal effect, heat sensitive) PMID:2341036
- Pcl (Polycomblike): Pcl<1> (ectopic); Pcl<1> (germline clone); Pcl<1>
- pdm2 (POU domain protein 2): pdm2<hs.PC> PMID:8518192
- Sce (Sex combs extra): Sce<1> (germline clone)
- hry (hairy): hry<25> PMID:17246301; hry<41> PMID:17246301
- nub (nubbin): nub<hs.PC> PMID:8518192
- Scm (Sex comb on midleg): Scm<1> (germline clone); Scm<D2> PMID:2511424; Scm<1> (ectopic); 1 more
- Ubx (Ultrabithorax): Ubx<bxd-68>; Ubx<bxd-266>
- sxc (super sex combs): sxc<1>

Further genes annotated to more specific terms (70):
wg, cnc, numb, drl, Egfr, eve, fs(2)mel2, lola, kn, Abd-B, nanos, slp1, insc, sgg, btd, if, Sos, nkd, Tig, prd, oc, ap, gsb-n, scw, pnt,
bcd, Ino80, vvl, shi, ftz, ptc, en, D, N, Ras85D, vn, fs(2)mel4, drk, spi, aos, ato, abd-A, Fas3, pon, ab, slp2, Dr, spdo, dsh, mys,
Gug, rib, smo, hh, LanA, tkv, run, vah, cype, por, pck, hth, Nrg, tin, gsb, Kr, arm, htl, rho, gcm

Identifier: FBbt:00001749
Parent terms: is a abdominal segment 2; is a larval abdominal segment A2-7
Child terms with annotated genes: anterior dorsal histoblast nest abdominal 2 (1); posterior dorsal histoblast nest abdominal 2 (1); ventral histoblast nest abdominal 2 (1); spiracular histoblast nest abdominal 2 (1); abdominal 2 lateral monoscolopidial chordotonal organ lch1 (2); abdominal 2 lateral pentascolopidial chordotonal organ lch5 (18); abdominal 2 lateral trichoid sensillum lh1 (1); abdominal 2 lateral trichoid sensillum lh2 (1); abdominal 2 lateral campaniform sensillum lc1 (1); abdominal 2 ventral monoscolopidial chordotonal organ vch1 (7); abdominal 2 ventral denticle belt (37); hypodermal muscle of larval abdominal 2 (25); larval abdominal 2 neuromere (1)
